Organism: Drosophila melanogaster
Source: Gene Ontology annotations
Aspect: biological process
Evidence codes: IBA biological aspect of ancestor; ISS sequence or structural similarity

Genes annotated directly (2):
- Rab3-GAP (Rab3 GTPase activating protein): involved in, IBA
- Rab3GAP1 (RAB3 GTPase activating protein subunit 1): involved in, ISS

GO term: establishment of protein localization to endoplasmic reticulum membrane
The directed movement of a protein to a specific location in the endoplasmic reticulum membrane.
Identifier: GO:0097051
Synonyms: establishment of protein localisation in endoplasmic reticulum membrane; establishment of protein localization in endoplasmic reticulum membrane
Parent terms: is a establishment of protein localization to endoplasmic reticulum; is a establishment of protein localization to membrane
